# trans-synaptic signaling by trans-synaptic complex

Organism: Macaca mulatta
Source: Gene Ontology annotations
Aspect: biological process
Evidence codes: IEA electronic annotation

Cell-cell signaling between presynapse and postsynapse mediated by a trans-synaptic protein complex.

Genes annotated directly (3):
- PTPRD (protein tyrosine phosphatase receptor type D): involved in, IEA
- IL1RAPL1 (interleukin 1 receptor accessory protein like 1): involved in, IEA
- IL1RAP (interleukin 1 receptor accessory protein): involved in, IEA

Further genes annotated to more specific terms (10):
CADM1, CBLN1, CBLN2, CBLN3, CBLN4, DAG1, EFNB3, GRID1, GRID2, TENM2

Identifier: GO:0099545
Parent terms: is a trans-synaptic signaling
Child terms with annotated genes: retrograde trans-synaptic signaling by trans-synaptic protein complex (3); trans-synaptic signaling by trans-synaptic complex, modulating synaptic transmission (7)
